GO term: manchette disassembly
Species: Homo sapiens
Database: Gene Ontology annotations
Description: The disaggregation of a manchette into its constituent components.
Identifier: GO:1905199
Parent terms: is a cellular component disassembly; part of spermatid development
Aspect: biological process
Evidence codes: IEA electronic annotation; ISS sequence or structural similarity

Genes annotated directly (1):
- RSPH6A (radial spoke head 6 homolog A): involved in, ISS; IEA
